positive regulation of calcium-dependent ATPase activity
Homo sapiens, Gene Ontology annotations

Any process that activates or increases the frequency, rate or extent of calcium-dependent ATPase activity.

Identifier: GO:1903612
Synonyms: up regulation of calcium-dependent ATPase activity; up-regulation of calcium-dependent ATPase activity; upregulation of calcium-dependent ATPase activity
Parent terms: is a positive regulation of ATP-dependent activity
Aspect: biological process
Evidence codes: IDA direct assay

Genes annotated directly (1):
- TNNT3 (troponin T3, fast skeletal type): involved in, IDA PMID:8987992; IDA PMID:9724539
